Organism: Homo sapiens
Source: Enrichr library lncHUB lncRNA Co-Expression
Set type: genes whose expression correlates most with the named gene across public RNA-seq samples
Resource: https://amp.pharm.mssm.edu/lnchub/

Genes (100):
ACKR2, ADAM8, ADAMTSL4, ADRA1B, ANKRD65, ANLN, APOBEC3B, AUNIP, C1QTNF6, C20orf141, C5orf34, C7orf33, CALHM3, CAST, CCR3, CERCAM, CKS1B, CLIC3, CPZ, CYB5R1, CYP27C1, EBNA1BP2, FKBP1C, FKBPL, FOXH1,
FOXL2, FSCN1, GJB4, GJB5, GJB7, GOLGA8F, GOLGA8G, GPR78, HCAR2, KCNG1, KIFC2, KLK5, KLK6, KLK8, KRT24, KRT72, KRTAP2-3, LTBP1, LY6E, MANBA, MASTL, MATCAP2, MID1, MTHFD1L, NEBL,
NEURL1, OR10W1, OR52E2, OSBP2, OXGR1, P2RY2, PACSIN3, PAQR7, PLAAT2, PLEKHN1, PLIN3, PLSCR3, PRR9, PTGES, PYY, RHOD, RNF223, RPS6KA4, RPUSD3, RRAD, S100A4, S100A7, SERPINB10, SERPINB2, SERPINB7,
SH3TC2, SIGLEC6, SKIDA1, SLC10A3, SLC1A6, SLC39A2, SLC7A5, STN1, TINCR, TMEM40, TNNI2, TNNT3, TOMM34, TONSL, TRIML1, TRIP13, TRPV3, TSKS, TSPAN2, UBASH3B, UNC13D, UPK1B, VGLL1, XG, ZNF695

Set: LINC02643
